Organism: Candidozyma auris
Source: Gene Ontology annotations
Aspect: biological process
Evidence codes: IEA electronic annotation

Genes annotated directly: acts upstream of or within, IEA (11):
B9J08_000654, B9J08_001814, B9J08_002298, B9J08_002366, B9J08_002972, B9J08_003442, CJI97_000656, CJI97_001841, CJI97_001911, CJI97_002475, CJI97_003516

Further genes annotated to more specific terms (17):
B9J08_003819, B9J08_004642, B9J08_001227, B9J08_002920, CJI97_001516, B9J08_000543, B9J08_003869, B9J08_004518, B9J08_000528, B9J08_002143, B9J08_000442, CJI97_002660, B9J08_000658, B9J08_000645, B9J08_003721, B9J08_001090, B9J08_004369

GO term: response to oxidative stress
Any process that results in a change in state or activity of a cell or an organism (in terms of movement, secretion, enzyme production, gene expression, etc.) as a result of oxidative stress, a state often resulting from exposure to high levels of reactive oxygen species, e.g. superoxide anions, hydrogen peroxide (H2O2), and hydroxyl radicals.
Identifier: GO:0006979
Parent terms: is a response to stress
Child terms with annotated genes: response to reactive oxygen species (10); cellular response to oxidative stress (18); regulation of mRNA stability involved in response to oxidative stress (1)
